# GOBP_AUTOPHAGY_OF_MITOCHONDRION

Organism: Mus musculus
Source: MSigDB 2026.2.Mm, GO biological process

autophagy of mitochondrion

Members (111):
- Abi2 (abl interactor 2)
- Adcy10 (adenylate cyclase 10)
- Ambra1 (autophagy/beclin 1 regulator 1)
- Arfip2 (ARF interacting protein 2)
- Arhgap26 (Rho GTPase activating protein 26)
- Atg10 (autophagy related 10)
- Atg12 (autophagy related 12)
- Atg13 (autophagy related 13)
- Atg14 (autophagy related 14)
- Atg2a (autophagy related 2A)
- Atg2b (autophagy related 2B)
- Atg3 (autophagy related 3)
- Atg4a (autophagy related 4A, cysteine peptidase)
- Atg4b (autophagy related 4B, cysteine peptidase)
- Atg4c (autophagy related 4C, cysteine peptidase)
- Atg4d (autophagy related 4D, cysteine peptidase)
- Atg5 (autophagy related 5)
- Atg7 (autophagy related 7)
- Atg9a (autophagy related 9A)
- Atg9b (autophagy related 9B)
- Atp5if1 (ATP synthase inhibitory factor subunit 1)
- Bcl2l13 (BCL2 like 13)
- Becn1 (beclin 1, autophagy related)
- Becn2 (beclin 2)
- Bnip3 (BCL2/adenovirus E1B interacting protein 3)
- Bnip3l (BCL2/adenovirus E1B interacting protein 3-like)
- Camkk2 (calcium/calmodulin-dependent protein kinase kinase 2, beta)
- Capn10 (calpain 10)
- Cdc37 (cell division cycle 37)
- Cdkn2a (cyclin dependent kinase inhibitor 2A)
- Cers1 (ceramide synthase 1)
- Cisd2 (CDGSH iron sulfur domain 2)
- Clec16a (C-type lectin domain family 16, member A)
- Cttn (cortactin)
- Dele1 (DAP3 binding cell death enhancer 1)
- Dnm1l (dynamin 1-like)
- Dram1 (DNA-damage regulated autophagy modulator 1)
- Eif2ak1 (eukaryotic translation initiation factor 2 alpha kinase 1)
- Eif2s1 (eukaryotic translation initiation factor 2, subunit 1 alpha)
- Fbxl4 (F-box and leucine-rich repeat protein 4)
- Fbxo7 (F-box protein 7)
- Fbxw7 (F-box and WD-40 domain protein 7)
- Fkbp8 (FK506 binding protein 8)
- Fundc1 (FUN14 domain containing 1)
- Fundc2 (FUN14 domain containing 2)
- Gabarap (gamma-aminobutyric acid receptor associated protein)
- Gabarapl1 (GABA type A receptor associated protein like 1)
- Gabarapl2 (GABA type A receptor associated protein like 2)
- Gba1 (glucosylceramidase beta 1)
- Gsk3a (glycogen synthase kinase 3 alpha)
- Hdac6 (histone deacetylase 6)
- Hk2 (hexokinase 2)
- Htra2 (HtrA serine peptidase 2)
- Htt (huntingtin)
- Huwe1 (HECT, UBA and WWE domain containing 1)
- Igtp (interferon gamma induced GTPase)
- Irgm1 (immunity-related GTPase family M member 1)
- Irgm2 (immunity-related GTPase family M member 2)
- Lrba (LPS-responsive beige-like anchor)
- Map1lc3a (microtubule-associated protein 1 light chain 3 alpha)
- Map1lc3b (microtubule-associated protein 1 light chain 3 beta)
- Mfn2 (mitofusin 2)
- Mul1 (mitochondrial ubiquitin ligase activator of NFKB 1)
- Nipsnap1 (nipsnap homolog 1)
- Nipsnap2 (nipsnap homolog 2)
- Nipsnap3a (nipsnap homolog 3A)
- Nipsnap3b (nipsnap homolog 3B)
- Nod2 (nucleotide-binding oligomerization domain containing 2)
- Ogt (O-linked N-acetylglucosamine (GlcNAc) transferase (UDP-N-acetylglucosamine:polypeptide-N-acetylglucosaminyl transferase))
- Oma1 (OMA1 zinc metallopeptidase)
- Optn (optineurin)
- Parl (presenilin associated, rhomboid-like)
- Phb2 (prohibitin 2)
- Pink1 (PTEN induced putative kinase 1)
- Pptc7 (PTC7 protein phosphatase homolog)
- Prkn (parkin RBR E3 ubiquitin protein ligase)
- Rb1cc1 (RB1-inducible coiled-coil 1)
- Rbx1 (ring-box 1)
- Retreg1 (reticulophagy regulator 1)
- Rimoc1 (RAB7A interacting MON1-CCZ1 complex subunit 1)
- Rnf41 (ring finger protein 41)
- Slc25a4 (solute carrier family 25 (mitochondrial carrier, adenine nucleotide translocator), member 4)
- Slc25a46 (solute carrier family 25, member 46)
- Slc25a5 (solute carrier family 25 (mitochondrial carrier, adenine nucleotide translocator), member 5)
- Smurf1 (SMAD specific E3 ubiquitin protein ligase 1)
- Snx30 (sorting nexin family member 30)
- Snx7 (sorting nexin 7)
- Spata18 (spermatogenesis associated 18)
- Spata33 (spermatogenesis associated 33)
- Sqstm1 (sequestosome 1)
- Srebf1 (sterol regulatory element binding transcription factor 1)
- Stub1 (STIP1 homology and U-Box containing protein 1)
- Tigar (Trp53 induced glycolysis regulatory phosphatase)
- Timm23 (translocase of inner mitochondrial membrane 23)
- Tomm7 (translocase of outer mitochondrial membrane 7)
- Trp53 (transformation related protein 53)
- Tspo (translocator protein)
- Ube2a (ubiquitin-conjugating enzyme E2A)
- Ubxn6 (UBX domain protein 6)
- Ulk1 (unc-51 like kinase 1)
- Ulk2 (unc-51 like kinase 2)
- Ulk3 (unc-51-like kinase 3)
- Usp30 (ubiquitin specific peptidase 30)
- Vcp (valosin containing protein)
- Vdac1 (voltage-dependent anion channel 1)
- Vps13c (vacuolar protein sorting 13C)
- Vps13d (vacuolar protein sorting 13D)
- Wdr45 (WD repeat domain 45)
- Wdr45b (WD repeat domain 45B)
- Wipi1 (WD repeat domain, phosphoinositide interacting 1)
- Wipi2 (WD repeat domain, phosphoinositide interacting 2)

Exact source: GO:0000422
